Organism: Homo sapiens
Source: Orphanet rare diseases and associated genes

Associated genes (1):
- SOX5 (SRY-box transcription factor 5): role in the phenotype, PMID:22290657

Disease: 12p12.1 microdeletion syndrome
A rare chromosomal anomaly syndrome, resulting from the partial deletion of the short arm of chromosome 12, characterized by intellectual disability, global developmental delay with prominent language impairment, behavioral abnormalities and mild facial dysmorphism (incl. frontal bossing, downslanting palpebral fissures, epicanthal folds, broad, depressed nasal bridge with bulbous nasal tip, low-set ears with underdeveloped helices). Other associated features may include skeletal abnormalities (butterfly vertebrae, scoliosis), strabismus, optic nerve hypoplasia, and brain malformations.
Identifier: ORPHA:313884
Parent terms: is a Partial deletion of the short arm of chromosome 12 syndrome; is a Lamb-Shaffer syndrome
